ZNF674
Homo sapiens, Harmonizome dataset Pathway Commons Protein-Protein Interactions

zinc finger protein 674. This gene encodes a zinc finger protein with an N-terminal Kruppel-associated box-containing (KRAB) domain and 11 Kruppel-type C2H2 zinc finger domains. Like other zinc finger proteins, this gene may function as a transcription factor. This gene resides on an area of chromosome X that has been implicated in nonsyndromic X-linked mental retardation. Alternative splicing results in multiple transcript variants encoding different isoforms. [provided by RefSeq, Jun 2010] (NCBI Entrez Gene Database, 641339)

Link: http://www.ncbi.nlm.nih.gov/gene/641339
Set type: interacting protein
Association: protein-protein associations from low-throughput or high-throughput protein-protein interaction data
Measurement: association by data aggregation

Genes (2):
UBC NRF1
